Organism: Bos taurus
Source: Gene Ontology annotations
Aspect: biological process
Evidence codes: IEA electronic annotation

Genes annotated directly (1):
- ASS1 (argininosuccinate synthase 1): involved in, IEA

GO term: L-citrulline catabolic process
The chemical reactions and pathways resulting in the breakdown of L-citrulline.
Identifier: GO:0019241
Synonyms: citrulline breakdown; citrulline catabolism; citrulline degradation
Parent terms: is a amino acid catabolic process; is a non-proteinogenic amino acid catabolic process
